Organism: Homo sapiens
Source: Alliance of Genome Resources disease annotations
Evidence codes: IAGP association of genotype and phenotype

Associated genes (1):
- SLC26A2 (solute carrier family 26 member 2): implicated, IAGP PMID:8528239; IAGP

Disease: achondrogenesis type IB
An achondrogenesis that has material basis in mutation in the SLC26A2 gene which results in umbilical or inguinal hernia and a prominent rounded abdomen.
Identifier: DOID:0080055
Synonyms: ACG1B; achondrogenesis, Fraccaro type; achondrogenesis type 1B; Fraccaro achondrogenesis
Parent terms: is a autosomal recessive disease; is a achondrogenesis; is a achondroplasia
